Organism: Drosophila melanogaster
Source: TransmiR v3, ChIP-seq

Level 1: binding at a predicted promoter (36):
dme-bantam, dme-mir-10, dme-mir-1013, dme-mir-10404, dme-mir-12, dme-mir-14, dme-mir-184, dme-mir-2282, dme-mir-2493, dme-mir-275, dme-mir-283, dme-mir-303, dme-mir-304, dme-mir-305, dme-mir-308, dme-mir-315, dme-mir-33, dme-mir-375, dme-mir-4913, dme-mir-4943, dme-mir-4944, dme-mir-4949, dme-mir-4955, dme-mir-4956, dme-mir-4957,
dme-mir-4958, dme-mir-4960, dme-mir-4962, dme-mir-4968, dme-mir-4972, dme-mir-4978, dme-mir-4981, dme-mir-9371, dme-mir-9374, dme-mir-9377, dme-mir-982

Transcription factor: Smox (Smad on X)
